positive regulation of endocytosis (GO:0045807)
Drosophila melanogaster, FlyEnrichr library GO Biological Process GeneRIF

Set type: genes linked to the term through PubMed papers that mention both

Genes (17):
- PGRP-LC (Peptidoglycan recognition protein LC)
- PIP4K (Phosphatidylinositol 5-phosphate 4-kinase)
- Arp2 (Actin-related protein 2)
- Delta (delta)
- Rab11 (Rab11)
- LpR1 (Lipophorin receptor 1)
- Buffy (buffy)
- dom (domino)
- 192347
- Arp3 (Actin-related protein 3)
- ninaE (neither inactivation nor afterpotential E)
- WASp (WASp)
- Pi3K92E (Phosphatidylinositol 3-kinase 92E)
- crb (crumbs)
- Rab5 (Rab5)
- DptA (Diptericin A)
- mTor (mechanistic Target of rapamycin)
